# NONMMUG038991

Organism: Mus musculus
Source: miEAA, NPInter mature

microRNAs (3):
mmu-miR-129-2-3p, mmu-miR-339-5p, mmu-miR-668-3p
